RITS complex
Schizosaccharomyces pombe, Gene Ontology annotations

A protein complex required for heterochromatin assembly; contains an Argonaute homolog, a chromodomain protein, and at least one additional protein; named for RNA-induced initiation of transcriptional gene silencing.

Identifier: GO:0030958
Parent terms: is a RNAi effector complex; is a nuclear protein-containing complex; part of nuclear chromosome; part of heterochromatin
Aspect: cellular component
Evidence codes: EXP inferred from experiment; IDA direct assay; IPI physical interaction

Genes annotated directly (3):
- tas3 (RITS complex subunit 3): part of, IDA PMID:14704433; IPI PMID:14704433; EXP PMID:22081013
- ago1 (argonaute): part of, IDA PMID:14704433; IPI PMID:14704433; EXP PMID:17531816
- chp1 (heterochromatin (HP1) family chromodomain protein Chp1): part of, IDA PMID:14704433; IPI PMID:14704433; EXP PMID:22081013
